endoplasmic reticulum tubular network
Saccharomyces cerevisiae S288C, Gene Ontology annotations

A subcompartment of the endoplasmic reticulum consisting of tubules having membranes with high curvature in cross-section.

Identifier: GO:0071782
Synonyms: ER tubular network
Parent terms: is a endoplasmic reticulum subcompartment
Child terms with annotated genes: cortical endoplasmic reticulum (31); endoplasmic reticulum tubular network membrane (4)
Aspect: cellular component
Evidence codes: IBA biological aspect of ancestor; IDA direct assay; ISS sequence or structural similarity

Genes annotated directly (6):
- LNP1 (Lnp1p): is active in, IBA | located in, IDA PMID:22729086
- PEX30 (peroxisome biogenesis protein): located in, IDA PMID:27872254
- PEX31 (peroxisome biogenesis protein): located in, ISS PMID:27872254
- RTN1 (Rtn1p): located in, IDA PMID:16469703; IDA PMID:16624861
- RTN2 (Rtn2p): located in, IDA PMID:16469703
- YOP1 (Yop1p): located in, IDA PMID:16469703

Further genes annotated to more specific terms (29):
SCS2, DPL1, ICE2, OSH7, MAY24, SEI1, TCB3, ARV1, LAM6, ERF2, SFH5, LAM5, LAM4, YPC1, TNA1, MMR1, OSH3, IST2, ATG40, SAC1, LCB4, TCB2, LAM1, SEY1, SIP3,
OSH6, OSH2, TCB1, YSP2
